Organism: Homo sapiens
Source: PTMsigDB
Category: kinase substrate sites curated by PhosphoSitePlus

Substrates and sites (18):
- ABL1 (ABL proto-oncogene 1, non-receptor tyrosine kinase): T735
- CDK1 (cyclin dependent kinase 1): T161
- CHEK1 (checkpoint kinase 1): S345
- CREB1 (cAMP responsive element binding protein 1): S119
- EIF4EBP1 (eukaryotic translation initiation factor 4E binding protein 1): T70
- EIF4G1 (eukaryotic translation initiation factor 4 gamma 1): S1147
- EZR (ezrin): T567
- H2BC3 (H2B clustered histone 3): S32
- IRF3 (interferon regulatory factor 3): T180; S175; S123; S188; S173
- MAP2K1 (mitogen-activated protein kinase kinase 1): S222; S218
- MAP2K2 (mitogen-activated protein kinase kinase 2): S222; S226
- MAP2K3 (mitogen-activated protein kinase kinase 3): S218
- MAP2K6 (mitogen-activated protein kinase kinase 6): S207
- MSN (moesin): T558
- NPM1 (nucleophosmin 1): T199
- PLK1 (polo like kinase 1): S137; T210
- RDX (radixin): T564
- RPS6KA1 (ribosomal protein S6 kinase A1): S380

Kinase: Cot/MAP3K8
